Organism: Homo sapiens
Source: CellMarker 2.0
Tissue: Kidney
Condition: Renal carcinoma

Marker genes (3):
- CD69 (CD69 molecule): experiment (PMID 34074699)
- ITGAE (integrin subunit alpha E): reported as CD103; experiment (PMID 34074699)
- KLRG1 (killer cell lectin like receptor G1): experiment (PMID 34074699)

Cell type: CD4+ T cell, Kidney, Renal carcinoma
Cell Ontology: CL:0000624
Papers: Signatures and Specificity of Tissue-Resident Lymphocytes Identified in Human Renal Peritumor and Tumor Tissue. Journal of the American Society of Nephrology : JASN 2021 (PMID 34074699)
